Transcription factor: DDIT3 (DNA damage inducible transcript 3)
Species: Homo sapiens
Database: ChEA3 tissue library, prostate
Content: genes co-expressed with the factor in samples of this tissue

Co-expressed genes (300):
CEBPG ATF4 BEX2 BNIP3 RAB24 ASNS GTPBP2 ADM2 AARS1 PCK2 ENO2 TCEA1 MTHFD2 CHAC1 WDR45B PRSS16 SARS1 TRIB3 SLC7A11 SERPINA9 CHMP5 RP11-468N14.1 AMZ2P1 NARS1 TBPL1
DARS1 DDIT4 FAM162A SAA2 BNIP3L SESN2 HSPA13 RNF187 SEPHS2 NFKBIL1 MXI1 LRRC75A P4HA1 CCDC59 LONP1 UQCC6 PSAT1 SEC61G WDR45 INSIG2 COX4I1 CARS1 RIOK3 CLDN12 PCSK4
EIF2S2 NBR2 SHMT2 OSER1 ERP29 DHPS ASNSP1 MAPK11 DNAJC12 TMEM208 HDDC3 UBXN1 RPL39 SLC3A2 MARS1 CISD2 HINT2 KRT10-AS1 GHITM SLC31A1 ALDOC MIA2 STC2 METTL26 NUDT2
COQ5 BTG1 RPL36A GGCT UAP1L1 DHRS13 MPI PTPRR MAPK12 GDF15 RP11-408P14.1 OARD1 SELENOS GARS1 RAB39B PCP2 CAMLG FGF21 RP11-451J24.1 MID1IP1 SPX BUD31 RPL23 PHGDH DNAL4
CYB5D2 FAM174C MOCOS SDAD1P1 RPS28 UBC IL25 EGF SERPINA12 SRD5A3 XPOT AKTIP TPI1 THAP8 ECI1 USE1 ATP5MG GOT1 PACSIN2 CYP2R1 TBCA SEC61B TMEM267 ZNF358 SELENOM
RBX1 CIB1 MANF MRPL54 RP11-173M1.5 MTCP1 CDKN1B ZNF524 FAU NME3 PYURF HACL2 ATP5F1E TMEM205 YARS1 PSENEN SRSF9 BTG3 NDUFA1 DRG1 RP11-154D3.1 CGRRF1 PPP2R2A RPS20 EIF4EBP1
OXLD1 HSPA8P13 BSPRY PNPLA8 SAT2 PAM16 CCDC78 SDSL SNRPA1 RP11-704M14.2 PET100 LYRM1 MRPS35 ERAS MB GTF2H3 CUEDC2 ANKRA2 NT5C CLDN7 NADK2 PRAC1 RPL7 RBMX2 SLC25A17
DNAJC25 SMIM19 SCO2 MLST8 STX3 NR2C2AP HSDL1 OR7E96P MRPL23 MRPL21 TCEAL8 PRDX5 SOD1 BLOC1S1 ARPC5L FAHD1 DUSP15 UBA52 EIF1 TIMM44 ZFAND1 MT1P3 DCTN2 CCNB1IP1 ELOB
OR7E62P PSMD10 SYS1 PSMD13 RPA3 RPL38 EPRS1 RPL9P8 ASPHD1 NUDCD2 RPL35A VKORC1 IER3IP1 CDIPTOSP PSMC5 UBE2D2 SNW1 ATP5MJ RPS15A PDCD5 EGLN3 RPL36 ISCA1P4 RP11-5C23.4 ULBP1
RPL6 FKBP10 RPL17 MORF4L2 SLU7 DPCD GOLT1B COX6A1 RPL27 ARL16 MIF4GD CCDC25 UQCC2 TMEM186 PSMA1 TRPT1 ANAPC11 CHMP2A NDUFC2 TIMM10 MLF1 YEATS4 HSPA5 CFDP1 VGLL4
TAX1BP1 KCMF1 SNX11 NDUFA6 CBS WARS1 NMB TLCD1 MRPL34 HAX1 RPS19BP1 EIF3D SAA3P ABHD4 PDK1 RPL19 RAB6B VPS37D EMC9 RBM3 TGDS RPS21 TUFM SNRPB2 VASN
DIRAS1 EAPP RHBDD3 MBD3 LSM4 PRPSAP2 TARS1 JOSD2 UQCR11 MTFP1 SEMA3G UBXN6 PMPCB SFXN4 AIMP1 CTD-2510F5.6 ALG5 RBM11 HINT1 YIPF2 RPL41 ATP6V1H SDR39U1 PFKFB4 RTN3
